microRNA set: glycoprotein metabolic process (GO:0009100)
Species: Mus musculus
Database: miEAA, GO Annotations indirect mature

microRNAs (43):
mmu-miR-19b-3p mmu-miR-17-5p mmu-miR-1894-5p mmu-miR-9-5p mmu-miR-34b-5p mmu-miR-741-3p mmu-miR-872-5p mmu-miR-3062-5p mmu-miR-30e-5p mmu-miR-5107-5p mmu-miR-93-5p mmu-miR-301b-3p mmu-miR-106a-5p mmu-miR-1941-3p mmu-miR-374b-5p mmu-miR-33-5p mmu-miR-149-5p mmu-miR-34a-5p mmu-miR-449b mmu-miR-340-5p mmu-miR-30d-5p mmu-miR-34c-5p mmu-miR-30b-5p mmu-miR-674-5p mmu-miR-3473d
mmu-miR-30c-5p mmu-miR-669g mmu-miR-344d-3p mmu-miR-671-5p mmu-miR-449a-5p mmu-miR-106b-5p mmu-miR-190a-5p mmu-miR-344e-3p mmu-miR-20a-5p mmu-miR-369-3p mmu-miR-362-5p mmu-miR-455-3p mmu-miR-410-3p mmu-miR-20b-5p mmu-miR-384-5p mmu-miR-449c-5p mmu-miR-30a-5p mmu-miR-7b-5p
